Organism: Canis lupus familiaris
Source: Gene Ontology annotations
Aspect: biological process
Evidence codes: IBA biological aspect of ancestor; IEA electronic annotation

Genes annotated directly (2):
- ATP7A: involved in, IBA; IEA
- ATP7B: involved in, IEA

GO term: copper ion export
The directed movement of copper ions out of a cell or organelle.
Identifier: GO:0060003
Synonyms: copper export
Parent terms: is a copper ion transmembrane transport
